Organism: Drosophila melanogaster
Source: FlyEnrichr library GO Biological Process 2018
Set type: genes annotated to a Gene Ontology biological process

Genes (111):
Abd-B, aft, ago, Akt, apt, awd, barr, bnl, bs, Btk, btl, Cad88C, Cad96Cb, Cdk4, conv, crb, csw, ct, cv-c, DAAM, dap, dia, Delta, dmt, dome,
dpp, dpy, Egfr, elB, ems, esg, gammaCOP, grh, hb, hh, hid, hop, Hr78, hry, Hs2st, Hs6st, Hsp60C, InR, jing, kkv, kni, knk, knrl, kug, Lac,
Mad, mbf1, mbo, mew, Mipp1, Mmp1, Mmp2, mmy, Mrtf, N, noc, nrv2, Nsf2, nst, pck, peb, Pgant35A, pio, pnt, Ptp10D, Ptp4E, put, pyd, Rac1, Rac2,
Ras85D, rho, Rho1, rib, rtv, salm, serp, shg, shi, shot, sima, sinu, SPARC, spi, Src42A, Src64B, Stat92E, stg, stumps, sty, thr, tkv, trh, Tsc1, Ubx,
unpg, vari, Vav, verm, Vhl, vri, wal, wdp, Wnt2, wts, wun

Set: respiratory system development (GO:0060541)
